Gene list: injuries
Species: Homo sapiens
Database: Harmonizome dataset GeneRIF Biological Term Annotations
Set type: biological term
Association: gene-biological term associations from literature-supported statements describing functions of genes
Measurement: association by literature curation

Genes (61):
SCGB1A1 HSPG2 MIR21 CYP3A4 ABCC6 VEGFA BDNF HIF1A UCP3 ALDH2 TNC ANGPT2 IL18 SORT1 SP7 MPO NTSR1 SNCA ACHE A2M NFE2L2 IGF2 ELN TIMP1 S100B
GSTA4 IGF1 EDN1 SERPINA12 CBR1 SGPL1 CXCL2 DKK1 LPAR1 NFKB1 DCN MYLK2 CHGA LEP IFNG FABP3 CXCL8 COL14A1 S100A9 IL12A LPAR2 MMP9 IL6 LCN2 MME
GKN1 GFAP PTGS2 MAPT MMP2 ADAMTS13 CCL2 NGF ENO2 NTF3 APOE
